TG(20:2n6/20:3n6/20:4(5Z,8Z,11Z,14Z))
Homo sapiens, Harmonizome dataset HMDB Metabolites of Enzymes

Link: http://www.hmdb.ca/metabolites/HMDB53500
Set type: metabolite
Association: protein-metabolite associations by manual literature curation
Measurement: association by literature curation

Genes (34):
- CPT1A (carnitine palmitoyltransferase 1A)
- CPT2 (carnitine palmitoyltransferase 2)
- PNLIP (pancreatic lipase)
- APOA4 (apolipoprotein A4)
- CETP (cholesteryl ester transfer protein)
- PNPLA4 (patatin like domain 4, phospholipase and triacylglycerol lipase)
- APOB (apolipoprotein B)
- CEL (carboxyl ester lipase)
- LIPF (lipase F, gastric type)
- MGLL (monoglyceride lipase)
- LPL (lipoprotein lipase)
- LIPA (lipase A, lysosomal acid type)
- CPT1B (carnitine palmitoyltransferase 1B)
- PNLIPRP2 (pancreatic lipase related protein 2 (gene/pseudogene))
- MTTP (microsomal triglyceride transfer protein)
- APOA1 (apolipoprotein A1)
- APOC3 (apolipoprotein C3)
- LIPG (lipase G, endothelial type)
- CD36 (CD36 molecule (CD36 blood group))
- PNLIPRP1 (pancreatic lipase related protein 1)
- SLC27A1 (solute carrier family 27 member 1)
- PLB1 (phospholipase B1)
- CES1 (carboxylesterase 1)
- MOGAT1 (monoacylglycerol O-acyltransferase 1)
- DGAT2 (diacylglycerol O-acyltransferase 2)
- MOGAT2 (monoacylglycerol O-acyltransferase 2)
- P4HB (prolyl 4-hydroxylase subunit beta)
- APOE (apolipoprotein E)
- LIPE (lipase E, hormone sensitive type)
- LIPC (lipase C, hepatic type)
- MOGAT3 (monoacylglycerol O-acyltransferase 3)
- PNPLA3 (patatin like domain 3, 1-acylglycerol-3-phosphate O-acyltransferase)
- APOA5 (apolipoprotein A5)
- DGAT1 (diacylglycerol O-acyltransferase 1)
